polyp benign
Homo sapiens, DisGeNET, all sources

UMLS: C0747742
Class: Disease or Syndrome

Score below 0.1, mostly text-mined (10):
STK11, CA2, FBLN1, H2AX, MT-CO2, PTGS2, TP53, CNNM4, STK31, MTCO2P12
